# Cerebellar ataxia ectodermal dysplasia

Organism: Homo sapiens
Source: Enrichr library Rare Diseases AutoRIF Gene Lists
Set type: genes associated with a disease
Resource: https://amp.pharm.mssm.edu/geneshot/

Genes (11):
- PRKN (parkin RBR E3 ubiquitin protein ligase)
- RAD50 (RAD50 double strand break repair protein)
- DYNC2H1 (dynein cytoplasmic 2 heavy chain 1)
- ATM (ATM serine/threonine kinase)
- IFT80 (intraflagellar transport 80)
- NF1 (neurofibromin 1)
- VHL (von Hippel-Lindau tumor suppressor)
- EDAR (ectodysplasin A receptor)
- IFT172 (intraflagellar transport 172)
- C2 (complement C2)
- NF2 (NF2, moesin-ezrin-radixin like (MERLIN) tumor suppressor)
